Structure: reproductive tract
Species: Brugia malayi
Database: WormBase anatomy annotations
Identifier: WBbt:0005744
Parent terms: is a body region

Genes expressed here: enriched, WBPaper00048706 (543):
Bm3219, Bma-snpc-4, Bm1978, Bma-ttyh-1, Bm10728, Bm8198, Bma-marc-6, Bm3078, Bma-pro-2, Bm5417, Bma-asd-2, Bma-pdpr-1, Bm4361, Bma-rimb-1, Bm3430, Bma-npp-15, Bma-pbrm-1, Bma-cdc-5L, Bma-unc-73, Bm10130, Bm9772, Bm3163, Bm8152, Bma-top-1, Bma-cdk-9,
Bm1826, Bm11082, Bma-cbn-1, Bm1866, Bma-snr-3.1, Bm2594, Bma-set-27, Bm8431, Bm9249, Bm9016, Bma-cacn-1, Bma-rfc-4, Bm3347, Bm2230, Bma-slc-25A26, Bma-lron-15, Bm3778, Bma-kel-1, Bm5598, Bma-sumv-2, Bma-spt-16, Bm7010, Bma-zipt-9, Bm4565, Bma-mcm-2,
Bm8933, Bm8501, Bma-teg-4, Bma-ssb-1, Bm5955, Bm10243, Bm7859, Bma-exos-7, Bma-npp-8, Bma-prx-14, Bma-rskd-1, Bm3725, Bma-manf-1, Bma-lin-35, Bm8723, Bm4221, Bma-evl-14, Bm5259, Bm7066, Bm3768, Bma-noah-2, Bma-glb-20, Bma-exo-3, Bm11070, Bm10898,
Bm5646, Bma-msh-5, Bma-prmt-1, Bm12976, Bm8740, Bma-frm-3, Bm3412, Bma-trp-4, Bm6747, Bm99, Bma-npp-5, Bma-his-73, Bma-mcm-7, Bm7801, Bma-prp-8, Bma-cpf-2, Bma-pks-1, Bma-cmk-1, Bm10372, Bma-lnkn-1, Bm14513, Bm7940, Bm5348, Bm2874, Bma-abhd-12.2,
Bm4720, Bm3782, Bm7150, Bm7328, Bm5092, Bm9047, Bma-taf-9, Bm5831, Bma-dcap-2, Bma-unc-29, Bma-cdk-7.2, Bma-sym-4, Bm12774, Bm9277, Bm2155, Bm10602, Bma-mnp-1, Bma-zipt-11, Bma-smc-3, Bma-vps-24, Bm6347, Bm6773, Bma-icp-1, Bma-cima-1, Bm11236,
Bma-hmg-1.1, Bma-lsm-7, Bma-plpr-1, Bma-frg-1, Bm9861, Bma-patr-1, Bma-thoc-5, Bma-pqn-85, Bma-bmk-1, Bm7316, Bm2268, Bm6207, Bma-lron-9, Bm11027, Bm4081, Bma-nhr-25.1, Bma-isy-1, Bma-ani-1, Bma-sup-37, Bm3730, Bm10214, Bma-mdt-22, Bm3233, Bm8418, Bm13685,
Bma-dis-3, Bm2393, Bma-frl-1, Bm6803, Bm9818, Bma-aps-2, Bm1786, Bm9325, Bma-sma-3, Bm7017, Bm8413, Bma-cwc-15, Bm255, Bma-mes-2, Bm6611, Bma-thoc-2, Bma-kdin-1, Bm1849, Bm9318, Bma-isw-1, Bm10202, Bm2317, Bma-pfs-2, Bma-rpb-3, Bm1548,
Bma-dex-1, Bm2721, Bma-lat-1, Bma-mtm-5, Bm6087, Bm3332, Bm6479, Bma-sart-3, Bm10636, Bm10040, Bma-ntl-3, Bma-eif-3.J, Bma-jmjc-1, Bma-cyn-15, Bma-clec-78, Bma-mab-7, Bma-gei-13, Bma-swsn-1, Bma-cyn-11, Bma-cht-1.2, Bm3097, Bma-znf-207, Bm13031, Bma-mdf-1, Bm6757,
Bm13802, Bm7749, Bm6170, Bm5885, Bma-spe-46, Bma-atf-6, Bm13982, Bma-nova-1, Bma-rps-19.1, Bm5511, Bm4314, Bma-ncl-1, Bma-mrpl-37, Bma-sut-2, Bma-unc-61, Bm9148, Bm7517, Bma-cogc-8, Bm8017, Bma-cks-1, Bm3250, Bma-prk-2, Bma-sig-7, Bm2547, Bm12794,
Bm9472, Bm4194, Bma-rbpl-1, Bm2912, Bma-nas-4, Bma-mgl-3, Bm8277, Bma-rha-2, Bma-edc-3, Bm14116, Bma-rbm-12, Bm12994, Bm4868, Bm2950, Bma-lin-49, Bm6476, Bma-paqr-2, Bma-hil-1, Bma-ddx-17, Bm7123, Bma-rbm-22, Bma-herc-1, Bma-teg-1, Bm8843, Bma-mcm-6,
Bm6323, Bma-mask-1, Bm14005, Bma-fkb-7, Bma-fath-1, Bma-cbd-1, Bm9882, Bma-nurf-1, Bm3465, Bm8993, Bma-toe-1, Bma-uba-2, Bma-rpac-40, Bma-lsm-1, Bm5836, Bm8725, Bm3944, Bm2496, Bma-arid-1, Bma-mttu-1, Bm10489, Bm7915, Bma-atf-7, Bm9163, Bma-ccm-3,
Bm10039, Bma-zfp-1, Bm7413, Bma-elo-3, Bma-ceh-12, Bm7929, Bm7606, Bma-mlt-11, Bma-hach-1, Bm8123, Bm12780, Bm10216, Bm8845, Bm1386, Bma-epac-1, Bm10733, Bm1869, Bm9295, Bm2505, Bm11053, Bma-pix-1, Bm8083, Bm13702, Bm4616, Bm6643,
Bma-mec-8, Bma-ncbp-2, Bma-ced-6, Bm5533, Bm7898, Bma-dhhc-2, Bm1668, Bm1687, Bma-acs-4.2, Bm9872, Bma-ndc-80, Bma-slo-1, Bm6548, Bma-cchl-1, Bm13629, Bma-crn-3, Bm4299, Bma-shp-1, Bm2347, Bma-pph-5, Bm10339, Bma-rsp-5, Bm3639, Bm5853, Bm11051,
Bm6023, Bma-tbc-14, Bm10611, Bma-sna-1, Bm2997, Bm8653, Bma-mys-1, Bm2311, Bma-let-504, Bma-plrg-1, Bma-vps-28, Bma-mlt-8, Bm17784, Bm18140, Bm11038, Bm6166, Bma-unc-86, Bma-rrbs-1, Bma-unc-93, Bm13974, Bm5705, Bma-spd-1.2, Bm8916, Bm3964, Bma-mrg-1.2,
Bm8049, Bm5951, Bma-dap-3, Bma-gei-4, Bma-prp-31, Bma-gly-5, Bma-dkf-1, Bma-sptl-2, Bma-vps-37, Bma-mog-2, Bm4727, Bma-phf-14, Bm8893, Bma-col-121, Bm2443, Bm4899, Bm10880, Bm8823, Bma-fcd-2, Bma-dnpp-1, Bm6414, Bm9738, Bm10480, Bma-paxt-1, Bm5059,
Bma-hrdl-1, Bma-rpb-4, Bma-paqr-3, Bm1845, Bm5016, Bma-cpsf-1, Bm3175, Bma-qua-1, Bma-bag-1, Bm2191, Bm1817, Bma-hrpf-2.2, Bma-ash-2, Bm8673, Bma-phf-10, Bma-unc-59, Bma-prp-6, Bma-sma-6, Bm2745, Bma-pkc-3, Bma-sftb-2, Bma-lin-40, Bma-taf-6.1, Bm4495, Bma-bcas-2,
Bma-hsr-9, Bm2751, Bma-swsn-6, Bma-igcm-3, Bm7168, Bm5019, Bma-rpl-34, Bma-rpl-36, Bma-rabn-5, Bm9476, Bm8378, Bma-prx-13, Bma-ppk-1, Bm6787, Bma-etr-1, Bm11424, Bm1682, Bm8720, Bm4911, Bma-smn-1, Bma-ptr-22, Bm9529, Bm9874, Bm4436, Bm9329,
Bm6718, Bma-pho-14, Bm3208, Bma-mtm-3, Bma-mel-28, Bm4112, Bma-lin-23, Bm9410, Bm2555, Bm3141, Bm9892, Bma-bcs-1, Bm3619, Bm4652, Bm7046, Bm8024, Bma-mbd-2, Bma-thoc-7, Bma-rab-21, Bma-daam-1, Bma-mcm-5, Bma-acl-14, Bm2437, Bm1829, Bm2247,
Bma-vms-1, Bma-pafo-1, Bm7838, Bma-rpb-10, Bma-him-1, Bma-rnp-7, Bm6334, Bma-rpl-38, Bma-uaf-2, Bm8136, Bm10496, Bm11049, Bm4377, Bm12974, Bm5116, Bma-exoc-7, Bm10364, Bma-ttc-4, Bm5967, Bma-air-2, Bma-swsn-7, Bma-prpf-4, Bm2942, Bm10779, Bma-rps-30,
Bma-abcf-2, Bma-mvb-12, Bma-rfc-1, Bm6981, Bm9816, Bma-zyg-12, Bm6956, Bm9762, Bm5225, Bm817, Bm7804, Bm10384, Bm10136, Bm5095, Bma-klp-19, Bma-cdh-7, Bm7969, Bm13718, Bma-hrpu-2, Bma-lex-1, Bm8154, Bma-lips-3, Bma-pqn-87, Bma-hum-4, Bm4303,
Bm10274, Bm9011, Bm9160, Bma-hxk-1.1, Bma-ccf-1, Bma-adpr-1, Bm9227, Bm6701, Bma-dut-1, Bm5877, Bma-shp-2, Bma-rfp-1, Bma-rsy-1, Bm8202, Bma-rae-1, Bma-acin-1, Bm7510, Bm8650, Bm6196, Bma-oac-46, Bm10329, Bma-hbl-1, Bm3450, Bm9752, Bm6490,
Bma-rbm-5, Bm5435, Bm6802, Bm2076, Bm10382, Bm6128, Bma-daf-25, Bm9764, Bma-rbd-1, Bma-par-1, Bma-src-1, Bm7505, Bm9265, Bma-hmgr-1, Bma-noah-1, Bma-shc-1, Bma-zyg-1, Bma-rnp-6
